# renal epithelium

Organism: Homo sapiens
Source: Harmonizome dataset TISSUES Text-mining Tissue Protein Expression Evidence Scores
Set type: tissue
Association: protein-tissue associations from automated text-mining of biomedical literature
Measurement: association by text-mining

Genes (656):
REN, PKD1, PKD2, CDH1, DNAH8, SGK1, AQP2, PTGS2, PKD1P6, TALDO1, PAX2, KCNJ1, CLDN16, SPP1, TRPV5, NOS1, TJP1, MET, SLC12A1, AVPR2, UMOD, SYCN, PKHD1, SCNN1A, TGFB1,
PTH, ABCB1, WNK4, PRKX, AKT1, CFTR, TSC2, ATP11A, SRC, AVP, CASP3, VHL, FN1, KIF3A, NR3C2, HSPA4, SLC22A6, HGF, NPPA, NEK9, INVS, SCNN1G, LRP2, TRPM6, OCLN,
ACE, WNK1, NOS3, PRSS8, SOWAHB, IFT88, APRT, CDH16, SOD2, PXN, LCN2, NPHP1, CGN, SMAD3, HMOX1, AMBP, KRT7, CAT, NEDD4L, BMP7, JUN, ANK1, FREM2, EGFR, RHBG,
VCL, DECR1, EGR1, WNK3, CCL2, SLC34A2, SCNN1B, PAX8, CA9, SLC8A1, RIMBP3, AQP6, FREM3, NPHP4, MMGT1, KCNJ4, SLC15A2, PCNA, SLC9A2, INS, PIGR, CLCNKB, FXYD2, TTC8, ATP2B4,
SLC9A3, LIN7B, AQP1, GUCY2C, NPR1, SLC5A4, TRPV6, MTOR, FRAS1, PTGES, PTHLH, SMAD2, CLNS1A, AMACR, BAX, GPSM3, TRPV4, AGT, KCNJ10, ADCY2, OCRL, TFE3, HRAS, ALB, NBL1,
SLC7A9, WT1, TFAP2B, PTBP3, CALM3, CALM2, NEK1, CALM1, TP53, TLK2, UGGT2, NEK8, ZHX2, CLDN19, AIFM1, SLC5A2, ADRA2B, PACSIN2, LIN7A, LIN7C, NFE2L2, TJP3, HAVCR1, FOS, SIX2,
HNF1B, GPX1, HBEGF, TBC1D10C, TNF, KYAT1, PLA2G1B, ABT1, KCNJ16, NHERF2, ALPL, PLAU, NHERF1, ALPP, ORC1, PTGS1, EZR, CNTN1, CLMP, SLC9A9, FREM1, ALPG, NT5E, GAPDH, SLC15A1,
DDR1, GPX5, KL, KNG1, GPX4, MCM8, ADD1, ANK3, PRCC, IFT54, WNT9B, RAC3, CASR, RAC1, FGF23, NFKBIA, SLC47A2, CDH2, KCNJ8, SLC9A1, CLDN1, DIO1, CLDN7, SLC34A3, ACAP2,
MGAM, XAF1, HSF1, MYOZ3, SLC9A5, CD44, SLC9A6, ANXA5, S100A4, HNF4A, ABCC2, KAT5, PLG, NOX4, DTNB, CGNL1, VDR, KCNJ12, ST14, ARF1, TF, SLC28A3, CAV1, COMMD5, CALR,
IGF1, SLC29A4, SLC15A3, DAG1, ZFAND2A, ANXA1, SLC23A2, CALB1, EIF2AK3, STXBP2, KIF3B, RDX, MAPK14, TPSG1, GGT1, GJA1, RGMB, MAP4K2, OFD1, CCN2, CCND1, TREH, CA2, THBS4, PTGER4,
HYOU1, DEFB1, ADORA1, SLC22A11, DNTT, BICC1, LAP3, TFEC, CRB3, BBS5, TFCP2L1, NPR2, RHCG, SLC22A12, MAPK8, RNASEH2A, ARF6, HIF1A, CASK, MAL, GPSM2, PROM1, ITIH4, SLC29A2, SRPRB,
SALL1, SLC47A1, ABCC3, HLA-E, TUBA1A, STK25, SNX5, ENPP6, IL15, SFRP4, NR3C1, BSND, POU3F3, SLC5A6, SLC15A4, IQCB1, DDIT3, DES, SERP2, TLE4, MIRLET7C, SMAD7, EIF4EBP1, STAT3, BBS1,
CTNNB1, ZNF354B, PKD2L1, RCCD1, CEP290, KCNA7, ORC3, SGK3, ARL6, PIPOX, JAG1, HDAC11, SLC4A2, SLC28A1, IFRD1, NPHP3, SUCNR1, MAPK3, DSP, WASL, DNAJA4, WNK2, PLA2G4A, FJX1, SLC41A1,
PI3, ACTG1, KIF13B, RB1, SLC22A1, TFAP4, PLEKHA7, FGD1, APOL1, TLR4, CROT, MRPS7, OVOL1, SRXN1, TTC39A, HSP90B1, FURIN, GLS, CLDN3, CASP9, WDR83, SRSF2, TEAD3, FGF2, EXOC6,
ASTL, FNDC3B, EPCAM, GCLC, SYNGR2, TJP2, HK1, CASP8, ANKK1, CDH9, CYS1, SLC23A1, SYTL2, HUNK, FXYD4, MXD3, CUBN, COX11, STX3, G6PD, FXYD7, ITGA3, GSK3B, MMP14, PRKAB1,
PRNP, NPPC, SNX27, LGALS9, SHROOM2, PARD6A, EDN1, BCL2L1, ANK2, UNC5D, UNC5B, GSR, PI15, ELAVL1, CNOT2, SEPTIN9, SLC6A19, RGR, ANXA13, GZMM, IFT20, CHD4, ST8SIA2, CLDN4, SLC6A12,
GLS2, CYBA, ICAM1, NFAT5, SPTAN1, TRAP1, PCM1, TRIM16, MED1, MYOZ2, NQO1, THBS1, AKR1B1, NOTCH1, VPS33B, ACKR1, IL1B, FXYD1, KCNA6, MAGT1, GRB2, GLB1, PACS1, LGALS3, HSPA4L,
EXOC5, CYP27B1, CD24, LEF1, GSTA2, MAP2K3, TAP1, EXOC3, CXCL8, DCTN1, IL6, ATF4, CRYGS, ATP12A, SLC4A4, BAG3, SNTB2, VANGL2, ATP4A, KCNA4, S100A10, SLC29A1, CCDC27, HSD11B2, HDAC9,
DLG3, PARD6B, PKLR, SLC2A1, HLA-G, SLC2A2, RBMS2, PDGFA, TRIM44, P2RY2, HADHA, PRAME, TCN1, MAP2K1, DAB2, SLC22A8, RAP2B, RAB1B, AP1M1, TNS1, SLC16A10, SAR1A, CYP11B2, INSR, ARF3,
HSPA5, FBRS, STX1A, SON, PEBP1, SEBOX, ILK, DMRT2, CLOCK, TMEM67, JUP, ABCC4, CLINT1, UBE2E3, SERPINE2, GSTA3, TTK, HLA-B, PTP4A3, GSTA4, RAB17, DLG5, ACTB, PIGM, GPSM1,
CDIPT, DDAH1, YAP1, KRT18, MARCKS, KCNA2, GSTA1, MYOZ1, SNTB1, TGFB2, ARVCF, F2RL1, PLEK, ACE2, S100A1, TGFBR1, CDKN1A, EIF5A, RRAS2, CAPG, PATJ, ZFYVE9, MSN, DTL, ITGAE,
PEX19, SLC3A1, HS6ST1, GBP2, GP2, STAM, MED25, LPXN, USF1, CYB5R3, ATP1B1, SAV1, STX16, ARHGAP35, ABCG2, GNA15, SLC49A4, IL26, LUZP6, ADRA2C, MLEC, SPTB, RALGDS, NEO1, CWC15,
SH2D3C, DCTD, ST3GAL1, PMP2, RAN, MT1A, UPRT, GYPC, HIC1, PTPRB, REV3L, ETV1, APOC3, EIF2S1, AKR1C2, PTPRN2, CSTA, ST3GAL4, AHR, CASP10, PRKDC, CA8, S100A7, CRYGD, ST6GAL1,
SAT1, CYP1A1, MT2A, IFNA21, SPAM1, KLK7, ENGASE, IFNA17, AP1M2, PIK3C2A, AP2M1, UBE3A, VCP, STAB2, UNG, PTPRZ1, ROCK1P1, EEF1A1P6, LDB3, EIF4G1, ARHGEF1, NLE1, ROCK1, PLIN2, DNASE1,
TRAF3, ETV4, CPE, RALA, EEF1A1, CDSN, PFN4, CASP2, SIRPA, CEACAM1, AMD1, MTR, ODC1, FRY, MDK, RIGI, PFN2, ANG, PFN1, S100A8, IFNB1, LGALS7, PRKAG2, SLC26A7, SLC12A2,
COL4A4, SLC5A1, GJA5, PTGER3, ADO, WTIP, STC1, IDH3G, PTGES2, IDH3A, FUT6, IDH3B, STYK1, AVPR1A, PLOD2, NOX1, DDR2, SLC26A6, MME, ATP6V0A1, COL4A5, SDHAF2, SIX4, PDHX, TERF2,
PRMT1, ASPN, AGTR1, TMTC1, LPO, IQGAP1
